Relations of Homo sapiens RUVBL2 in MSigDB transcription factor motif sets, through Pathway Commons

RUVBL2 has its expression controlled by CEBPA; CEBPB; HIF1A; MYB; NR3C1; XBP1.